Disease: generalized severe epidermolysis bullosa simplex 1A
Species: Homo sapiens
Database: Rat Genome Database disease ontology annotations
Description: An epidermolysis bullosa simplex characterized by generalized non-scarring skin blistering that often occurs in clusters, progressive hyperkeratosis of the palms and soles, clumping of keratin filaments in basal epidermal cells and that has material basis in mutation in the Keratin 14 (KRT14) gene on chromosome 17q21 either the KRT5 or KRT14 genes. This is the most severe of the epidermolysis bullosa simplex types and may result in neonatal or infant lethality in some cases.
Identifier: DOID:0060735
Synonyms: EBS1A; EBS-DM; EBSDM; EBS-gen sev; epidermolysis bullosa herpetiformis Dowling-Meara; epidermolysis bullosa herpetiformis Dowling-Meara type
Parent terms: is a autosomal dominant disease; is a epidermolysis bullosa simplex
Evidence codes: IAGP association of genotype and phenotype; ISS sequence or structural similarity

Genes annotated directly (5):
- COL17A1 (collagen type XVII alpha 1 chain): IAGP from ClinVar PMID:25741868
- COL7A1 (collagen type VII alpha 1 chain): IAGP from ClinVar PMID:15576681; IAGP from ClinVar PMID:16971478; IAGP from ClinVar PMID:17229600; 1 more
- KRT14 (keratin 14): IAGP from ClinVar; IAGP from OMIM; IAGP from ClinVar PMID:10583131; 3 more
- KRT5 (keratin 5): IAGP from ClinVar PMID:10354017; IAGP from ClinVar PMID:17039244; IAGP from ClinVar PMID:25741868; 1 more
- PLEC (plectin): IAGP from ClinVar PMID:25741868
